# Aatf (apoptosis antagonizing transcription factor)

Organism: Mus musculus
Source: TFLink, small- and large-scale evidence

Targets (6):
Bbc3 Tpt1 Trp53 Bak1 Cdkn1a Bax
